adult dorsal vessel
Drosophila melanogaster, FlyEnrichr library Anatomy GeneRIF Predicted zscore

Set type: genes predicted for the term from their co-expression with genes already linked to it

Genes (13):
- AGO1 (Argonaute-1)
- anchor (anchor)
- Cds (CDP-diacylglycerol synthase)
- Eph (Eph receptor tyrosine kinase)
- Ggamma1 (G protein gamma subunit 1)
- GluRIIA (Glutamate receptor IIA)
- Itpr (Inositol 1,4,5,-trisphosphate receptor)
- Lar (Leukocyte-antigen-related-like)
- par-1 (par-1)
- Pkn (Protein kinase N)
- Sema1a (Semaphorin 1a)
- shi (shibire)
- wit (wishful thinking)
